# PD086304

Organism: Homo sapiens
Source: Probes & Drugs

Targets (4):
- ABL1 (ABL proto-oncogene 1, non-receptor tyrosine kinase): biochemical pActivity 6.1
- BCR (BCR activator of RhoGEF and GTPase): biochemical pActivity 6.1
- PDGFRA (platelet derived growth factor receptor alpha): biochemical pActivity 8.0
- PDGFRB (platelet derived growth factor receptor beta): biochemical pActivity 8.0
